Gene list: PMC10363146-41598 2023 38681 MOESM1 ESM.pdf-468-ZBTB8A ZBTB8A
Species: Homo sapiens
Database: Enrichr library Rummagene transcription factors
Study: PMC10363146
Set type: gene sets mined from supplementary tables of open-access papers
Resource: https://rummagene.com/

Genes (27):
ACTC1 ALOX15B ARL13B ATXN7 BMP15 CD70 CDR2L EPPK1 FAM107A FNDC4 GPC1 HECA IER3 LAMA2 ORM1 ORM2 PAPPA PIK3R5 PIP4K2A PTPN9 RAPGEF5 RPGR SAPCD2 SSC5D TBCCD1
TNFRSF11A ZMYND15
